Organism: Homo sapiens
Source: GTRD 20.06 (part 3 of 9)
Method: at least one ChIP-seq meta-cluster of the factor in the promoter, -1000 to +100 bp from the transcription start site

Bound genes, continued:
NR2F1-AS1, ENSG00000261459, CDH7, FNBP4, AC137630.3, ENSG00000178082, LOC100418961, POPDC3, ENSG00000258648, SERAC1, ENSG00000275630, ZBTB32, TUBGCP6, AC016526.4, DOC2A, ABCC13, UBE2D1, RAB8B, MIR130AHG, WIZ, AL355112.1, ACSM1, MRPL44, ENSG00000237251, ENSG00000250600,
RALBP1P1, UTP3, SYTL3, ENSG00000267188, ITIH5, MINDY2-DT, NECAB3, CHRD, GARRE1, PPP2R3A, MEGF6, MYCBP2-AS1, TTLL7, SNORD114-7, RPS6KA2-IT1, ENSG00000226900, AC005537.1, MTCO1P5, RLBP1, ENSG00000267952, CORO2A, GAPDHS, GNAL, MID1, RAB2B,
SLC26A5-AS1, CD48, PXDC1, MAPK12, AC022916.1, ENSG00000115239, EVX2, TESK1, PPAN, XRN1, MRPS7, ENSG00000259843, LIPG, KRTAP10-4, TMEM150A, RPL17P30, MCMDC2, HAPSTR1, ENSG00000244301, CRTC3-AS1, TSGA10, SVOP, COPA, PRDX6-AS1, CAST,
LINC02120, ENSG00000263887, MT1G, MINDY4, LCEP2, DOCK3, LOC642361, NFATC2IP, PACRGL, ANKRD60, NOL7, MARCHF11, ENSG00000258777, PTPRA, RNU7-124P, STC1, RPL9P30, PHF1, DOK3, PPEF1, ARHGEF4, ADGRL4, LRRC25, LARP4, CLEC4E,
TTC8, KBTBD8, C11orf98, AZIN1, TRAV11, HIC1, AC068594.1, UMPS, MAFB, RSRC2, IER5, ENSG00000229715, ENSG00000267794, XXYLT1, IGLV1-41, MIR4726, RPS27P30, HGD, KIF16B, TTC6, AC079793.1, NUP88, FLT4, PABPC1, E2F1,
PTPN12, PARP3, PTBP2, ENSG00000206828, ETFB, ZNF333, ZNF512, FOSL2, OTUD1, SRRM3, PGM5, FBXL5, DDX54, ETHE1, AL157413.1, SRSF4, ERO1A, NACC1, ZNF774, SRSF12, ENSG00000248696, H4C8, SIAH2, ENSG00000254481, COL21A1,
ENSG00000224277, AC124798.1, HDAC1, AC007333.1, PPP1R11, PAQR9-AS1, RRP7BP, PRRX1, ZNF23, LOC105370103, TFPT, PHF19, IL5RA, ENSG00000262402, POU6F1, OR7G1, AC034154.1, ENSG00000234636, PPEF2, ENSG00000226859, H2AP, FADD, ENSG00000231920, ENSG00000223478, ENSG00000239413,
PDIA4, RPL27P5, SNX31, ENSG00000225870, EBF4, ENSG00000277447, LINC00160, RN7SL220P, MIR5700, ROCK1P1, ENSG00000280400, LOC100129344, RNA5SP146, RAG1, ZSCAN2, GPR37, LOC102723604, TVP23B, ENSG00000234287, HOPX, CUL7, GALE, EARS2, AC013726.1, IDH3B,
LOC105375844, TOM1L2, IQCE, POLE4P1, AL133343.1, AC006483.2, OLIG3, NIPSNAP1, MILIP, DSE, CEP70, WWOX, BDNF-AS, MT-TF, RNU6-1276P, FAR1, LOC101928525, RNU6-1090P, COL20A1, ENSG00000271544, UIMC1, PMP22, PSME3, ENSG00000253695, KIFC2,
AC092143.2, TTC21A, KCNT1, KBTBD7, AC010319.3, AC024619.1, ENSG00000235910, TMEM135, HPGD, RNU7-105P, ENSG00000249116, AL360270.3, AC004053.1, SNORA57, SDHAP3, LINC01280, ENSG00000280893, PDE9A, ENSG00000259155, AL663074.1, AC008063.2, SMOC1, RN7SL444P, LINC00484, IDS,
ENSG00000255666, SMTN, TRAC, NPY, YIPF1, ENSG00000206417, SMIM13, SLC2A4RG, ZNF354C, ZSCAN22, ENSG00000227036, AC090360.1, ANXA11, CYB5D2, SNORD118, CFAP299, H2BC21, CYB5R3, ENSG00000197912, RNF216P1, ARRDC4, ENSG00000232618, ENSG00000254091, ENSG00000272250, PLA2G10P1,
EGLN1, IGHVIII-13-1, AC100835.1, PABPC4, RNA5SP330, CNKSR2, AP003419.2, EOLA1-DT, TIPE1, PCDHB17P, AC004080.1, ITGAM, EPG5, RHOJ, DRD1, ANKHD1-DT, SNCA, NEMP1, ENSG00000248511, RMND1, WDR41, LINC00869, WDFY4, ENSG00000258959, DLG5,
ENSG00000283108, MAP3K21, PSMB4, TFEB, CABLES2, AC108134.3, ING3, STC2, LOC124901409, FSBP, SNX9, ENSG00000163156, ENSG00000259532, MELK, KLF16, LYSMD2, SLC35A5, HDAC10, CYBRD1, CCNYL1, ENSG00000277542, AC012574.1, CFL2, ENSG00000226964, PLAAT5,
SAMD5, AC083843.2, SCARNA2, ENSG00000199420, ELP6, SNAP29, SIRPD, ENSG00000228323, AMER1, AC097173.2, AC130710.1, KLHL8, ANKRD33BP1, EPB41L4A, SERTAD2, CRYM, FAM43A, ENSG00000228839, NKILA, RPP30, AC092720.1, RECQL4, TPTE, ENSG00000238220, ENSG00000278986,
MIR3126, IRF2-DT, AC008875.1, SLC5A6, AP005131.2, CRYAB, ENSG00000227417, LCN10, C8orf58, CAMKK1, LETM1, NXF1, RPL34P30, SUGT1, API5, PRTFDC1, CPA1, NUAK1, KMT2C, ENSG00000279227, ENSG00000262898, ENSG00000264150, ZNF596, NMRK2, KIAA1143,
SDCBP, ANXA5, ENSG00000273537, CEP57, LINC02594, PRX, ENSG00000258511, FLJ12825, WASHC5, THAP3, CEP20, RETREG2, ENSG00000225940, WWC2, RPS14, BPNT2, KCTD7, AC106028.2, ZCWPW1, COPS7B, KLK8, NIPSNAP2, LARS2, AL450344.3, VIPR2,
SPAAR, ENSG00000232022, ENSG00000255921, PLEKHA4, AC002310.4, RHOBTB2-AS1, ENSG00000258401, ENSG00000263884, GNG12-AS1, LINC02026, FBXO27, HAUS6, SERP2, NDUFB8P1, TUBD1, MEMO1, IQGAP1, ENSG00000187812, MIF4GD-DT, FKTN-AS1, CBL, COMTD1, MEIS2, RPL36P15, LINC01411,
AL354824.1, COPRS, AC008686.1, RSPO4, DSCC1, SENP2, HLCS, NAP1L4, CRYZL1, ACKR2, MIR301B, LOC100419960, MIR4487, AKAP19, SLC35F3, IGF2BP3, MIR543, ENSG00000277119, AOX2P, ARHGEF16, RBMXL1, CSGALNACT1, SMCHD1, ENSG00000267736, LIPT1,
TEX38, SLC11A2, MIR5696, AC136475.5, ENSG00000274551, AC004156.1, DSCAM-AS1, TGM2, PIP5K1C, ZNF200, ENSG00000231503, COL4A3, PPM1B, STARD4-AS1, GALNT16, RBPMS2, ENSG00000232406, MRPL24, SHISA7, CCDC160, AC005280.1, MAT2B, KRTAP19-1, TANC2, AHI1-DT,
LOC390332, ENSG00000259238, TASP1, SKA3, KLK5, MFSD11, PRPSAP2, RORB, VSTM4, LRRC63, MED31, LOC107986951, RNU7-121P, RBL2, FRA10AC1, PSKH1, ENSG00000236677, GRPEL2, RPP38-DT, POU3F3, ULK3, AC025766.1, JARID2-AS1, TIPRL, ENSG00000177173,
PDZK1, NOB1, UTP11, MBD6, DAP, AC022182.1, FAM3B, FAM138E, ITGB3, RNU2-62P, SHPRH, SELL, RNA5SP246, YKT6, B3GNT8, AC004951.1, SMARCAD1, RAP1GAP2, MT-TQ, SLC2A9, ZNF584, AC008667.4, ENSG00000217408, RND2, AL137027.1,
NLRP6, SSBP3, TRAJ54, SLC60A2-DT, LINC03146, MIR3912, CXCL11, NUP214, ENSG00000213297, ZNF701, PM20D2, LOC105379109, PNPLA6, NR3C1, NIFKP8, AL358473.1, UBAC2, ALG2, HHATL, MRPL15, VWA7, HNRNPH2, ENSG00000176124, DOCK11, AC093424.1,
PFKFB3, CAPNS1, CAPN13, PCAT19, PPIL2, SSUH2, ENSG00000267022, NAA60, USP1, ENSG00000236519, FANCD2, LOC124904732, HTRA4, TRERF1, TNFSF12-TNFSF13, GUF1, SOCS3, HHIP, RRM1, LINC02106, OBSCN-AS1, ORMDL1, GAPDH, ENSG00000263870, ENSG00000263606,
LINC02064, ENDOU, STX7, MYL12-AS1, TADA2A, MIR3663HG, WNT2, AC026414.1, FAM43B, ENSG00000282834, ENSG00000265008, ENSG00000174840, CA6, MIR1587, RAP2C, RBKS, EFCAB11, ENSG00000255966, CCDC192, AC006157.1, ENSG00000105793, STPG2, FOXF2, LOC124903416, HTR7,
ODF2L, MRPS15, MEA1, CCDC157, MAB21L2, DUSP4, HSPE1-MOB4, AC006213.2, SRSF10, ZFPL1, ENSG00000272994, TRIM38, SIGLECL1, ENSG00000279255, ENSG00000230061, S100A16, PKNOX2-DT, ENSG00000276309, PRR5, RN7SL306P, CFAP184, PTCD3, MYH11, TIMM29, CLPP,
TMEM200A, ENSG00000256035, MAPRE2, CT83, ASIC1, BARHL2, GANC, ENSG00000205822, AC008906.1, GABRA6, CTU2, IFNWP5, ENSG00000229766, AL450263.1, LPGAT1-AS1, FMR1, PITRM1, HNRNPR, AL354811.1, ALKBH6, ENSG00000167774, DSTYK, SPATA24, PTER, OPN1SW,
MIR3142HG, ENSG00000233639, ENSG00000231909, ENSG00000253299, GPRIN1, UBL7-DT, NUDT22, EIF4E3, DNLZ, ACTR3B, LOC100128059, EOLA2, FBXL12, RNVU1-19, FCRL2, UBE2K, MT-TA, XK, AKAP9, PMS2P3, OBSL1, AC091231.1, ENSG00000232793, S100A1, TMEM18-DT,
RN7SKP175, ENSG00000234122, RNU7-26P, SIK3, TTC9B, AQP1, FADS1, ISL2, SSR1P2, FA2H, SEMA4D, SETD1B, SNW1, OR5BT1P, LHX2, AC073389.1, KCNIP1, DGUOK, APOE, ENSG00000269019, CD83P1, ENSG00000248996, ZSWIM7, ZNF175, MAPK4,
GEMIN7, ENSG00000231739, ENSG00000279306, AL133467.2, BRINP2, HMGN2, AC073896.4, LINC01159, RORA-AS1, LETMD1, AC005046.1, CTSC, ZNF234, CDC42EP3, SFSWAP, NANOGP3, VSNL1, LOC124904965, AC009292.2, ITGB5, WNT11, CPNE8, PRF1, HMGB3P16, ST6GAL2,
ATMIN, PIGM, MICU3, BBLN, ACSS2, NRSN2, RN7SL535P, AC022146.2, RNVU1-3, ATG4D, NTM, ENSG00000236382, AC018904.2, DNM3, SLC67A1, TEX14BP, AC093248.1, UBL3, CIB1, CNTRL, ACTR3C, ECD, CCS, HERPUD2, RWDD2A,
ENSG00000266288, ENSG00000281042, ERP29, LINC01044, LINC02800, EFCAB5, INSRR, TRIM40, AL121672.1, TRMT112, CSNK1A1, SLC25A21, HPCAL1, RNU6-70P, MRPS14, ENSG00000146147, PFKM, RHOU, ZNF319, KDM4B, ENSG00000243620, SGCE, HOXC11, MFAP1, ENSG00000235151,
ENSG00000260057, ENSG00000235454, LOC100631243, CFAP69, SNORD60, OR14A16, TMEM9, AC010997.3, ENSG00000234115, WDTC1, CAPG, SLC66A2, CAP1, AGO2, RNVU1-1, LUZP1, ADRA2C, TM2D3, AL021153.1, BTRC, ENSG00000236527, ANKRD34B, CTDSPL, RIC8A, ENSG00000223612,
USF1, AMPD3, GTPBP2, ANKRD30A, EIF4A3, AC008050.1, PPP4R2P3, IQSEC1, AC004854.2, ENSG00000244245, GTF2H3, MTCO3P24, ENSG00000254447, ELOVL2, JMJD1C-AS1, PLPP2, ISY1, ENSG00000267699, KHDC1-AS1, RNU6-795P, ENSG00000281348, DNMT1, AP001107.3, ENSG00000251450, ZNF620,
ENSG00000214369, LOC105371956, RNA5SP278, TBC1D2, LOC100287243, TAOK3, PLA2G12A, ENSG00000283422, ENSG00000230124, ZNF524, SVEP1, AP000821.1, JTB, NOC4L, LOC100310782, ZSCAN25, STK11IP, LOC127814295, LMO2, KCTD21, ENSG00000279701, NOAZFP, ENSG00000279609, C8orf34, DYRK1B,
TRPV3, AC116667.1, ING5, FAM131B, EIF4A1P12, MIR6129, NHSL2, GRK3, HGSNAT, LOC124900372, PLEKHO1, UNK, SF3B2, CENPS-CORT, LINC01097, SLC29A2, TMEM41B, MDGA2, NME3, FAM162A, ENSG00000224692, MARS2, SH3TC2-DT, RPL23AP70, COMMD8,
ANO2, ZFP36L2, PIBF1, SETD5, AL110292.1, UQCR10, AC126773.6, ATP2B3, LINC00706, LINC00886, A4GALT, AL513314.1, PKN1, TFAP2C, CCDC8, AL731577.2, NHERF2, TRA2B, ENSG00000257820, UGGT2, ENSG00000275011, YIF1A, CD33, AC025871.2, RPS20,
AC068790.3, AC022929.2, MIR331, TM6SF2, TTC5, PPP1R12A-AS1, SLC22A16, FMNL1, AL390294.1, ENSG00000259217, CEP250, ZBTB24, UBE2V2, AP1S1, LRRCC1, MIR7155, TBX10, ZHX1, LINC01551, ENSG00000203546, DYNLT4, APLP1, AL121761.1, CT66, MNAT1,
LOC124903257, RRAGB, NUDT16L2P, GAREM1, LOC646548, FRY, PSMB7, RPL10P15, DCLRE1A, AC005920.1, AL365295.1, MLST8, CLUL1, TMEM60, AFAP1L1, PHLDA1, GRM1, PTGR2, GGA1, LINC02202, CCNJL, PGA3, PRIM1, ZNF283, ENSG00000226659,
LINC00243, PGAM5, PDE4DIPP6, GCA, PRSS56, ENSG00000283151, CCDC77, ENSG00000250339, RNU4ATAC, CA12, ENSG00000244619, ZNF579, WIPI1, AC004471.1, RNU6-369P, ZNF77, LOC646012, HMGB1, C6orf120, TSNAXIP1, BCAM, POLE3, TNXB, ENSG00000276179, SLC66A3,
ENSG00000238132, KIAA1958, WBP1, TAFAZZIN, COMMD10, LOC124903956, ENSG00000234076, FRS2, H2AC11, ENSG00000271784, MARCKSL1, TMEM63A, LINC01249, RDH11, CCDC66, ADCY2, AC100801.1, RTN4, SELENBP1, COLGALT2, CYFIP1, ADAMTSL5, MTCO2P27, AL137802.2, MIR4521,
MIR5588, GORAB, ENSG00000249981, MT1M, GOLT1B, AL160006.1, NOP10, ENSG00000260608, MIR649, NUTM2A-AS1, NUP107, SNAP47, AC099313.1, PFDN5, AL358933.1, LOC105372480, RAC1P9, RN7SL168P, SIGLEC6, LRGUK, ENSG00000254992, EDC4, CHAMP1, ENSG00000215483, LOC100130357,
ABHD6, SNHG16, LOC105369908, ST7-AS1, TRIP13, ITGB1, WDR53, THBS1, LCE2B, MIR1268A, SPNS2, ENSG00000169084, ENSG00000268889, ENSG00000255517, LRRC37A11P, CELSR2, WNK1, LHFPL3-AS1, LINC02798, ENSG00000204422, DDX42, H3P17, WDR20, HES4, SQOR,
ENSG00000234614, PPATP1, ZNF260, CELF2-AS2, PGAP1, NCK1-DT, PLAGL2, UBR2, RBIS, ENSG00000229694, MED14, ENSG00000201510, SIRT5, AC009309.1, RNA5SP243, CPZ, INTS5, SEC24A, ARF1, CDCA4, MAP2K3, CEP104, LINC02076, STXBP3, OIP5,
RN7SKP83, AC078776.1, AL035404.2, TMEM184A, PHACTR3, ENSG00000279212, SCGN, CFHR2, ARMCX4, CDPF1, EIF2S2, MIA3, ZEB1-AS1, SLC20A1, RBX1, ST8SIA6, AC004080.2, AP001437.1, BHLHE40, KCNK5, PRXL2C, GPC6, SZT2, EFHD2, ACTB,
ENSG00000232783, TMEM248, HECW2, AC073896.3, DLD, AC005544.1, MARCOL, ENSG00000225496, GSG1, TMEM54, RASGRP3, TMA7, GPBP1, KCTD2, CAPN7, ICA1, AKAP11, ENSG00000237637, SLBP, SMAD3, RFC1, GRK6, ATP2B1-AS1, CCNF, FDX2,
HAUS5-DT, NEMF, ENSG00000282940, SIVA1, AC009365.4, ENSG00000280890, ENSG00000230037, PRR16, ENSG00000266604, AL357078.1, EMC3, RNA5SP85, IGHV1-14, EPHB1, HSPA9, LOC105372969, LINC01359, AC112219.2, TMEM72-AS1, COX6CP5, STAT1, RPL9P18, RFKP2, ENSG00000278887, TNFRSF13C,
RSL24D1, NECTIN1, ZDHHC1, DELE1, RFX6, LOC124903852, APOH, USPL1, KCNJ11, ENSG00000237876, SLC26A10P, NR2C1, ACSS3, ENSG00000257564, TBC1D16, ENSG00000261147, MRPL2, ENSG00000253390, RNY4P20, MBD2, ENSG00000266364, CCSAP, CFAP97D2, VPS36, TLE6,
RERG, ENSG00000254182, RUSC2, PTPRG, RN7SKP97, CCDC107, LINC00867, CYP3A5, AC005342.1, ZMIZ1, ENSG00000254455, SRSF1, VAMP1, TDRD9, SNORA75, WNT5A-AS1, C12orf75, AL451067.1, MPST, RALGAPA1, CASC11, ZPBP, CMTM3, MORN4, LAMTOR2,
PLPP5, RN7SKP73, ENSG00000269236, TSPAN19, NKX2-4, TPPP, PDGFB, MINCR, AC092920.1, PABIR1, CD300LD, FOXJ3, ENSG00000279935, LINC00960, TMEM243, ENSG00000263535, TRMT2A, VGLL4, ENSG00000229037, ERCC6L2-AS1, PPP4R3B, STYXL2, ATL3, ATXN7L3, HELZ2,
ARHGAP31-AS1, COPS8, BRI3BP, RNU6-246P, AL359764.1, ENSG00000231585, MIR345, SPINT4, EPAS1, LOC105370455, BX324167.2, CDC50A, NFIB-AS1, HARBI1, PEAR1, LINC03011, AC090607.5, SOX21-AS1, MED28P3, REC114, CHILL1, ZNF254, ENSG00000272619, RPS3AP26, CMPK2,
UQCC3, RANBP3-DT, LINC01503, SCGB3A2, CHST2, SEC61G-DT, ENSG00000280426, ENSG00000223398, LRFN4, AC068389.1, AAR2, FAN1, FMC1-LUC7L2, C5orf46, ENSG00000236939, ENSG00000247844, AC010198.1, UCKL1, ENSG00000264570, RPL7AP39, ATMINP1, TMEM178A, AC118658.1, PTPRO, RUBCN,
AGK, PPP1R13B, ENSG00000223653, TNPO2, LOC100132172, MIR4646, ZNF280A, HMGN3-AS1, LMO7-AS1, MRPL19, SLC35F6, STRN3, ENSG00000255267, CCDC71L, GTF2F2, LINC00929, KRT17, CCNE1, RN7SL44P, CEBPD, ZNF543, ANAPC2, OPHN1, ENSG00000225871, MYL12B,
GFPT2, KIF26B, WLS, AC006435.3, WDR3, ARRB1, MIR496, AC008736.2, ENSG00000205215, GBGT1, ENSG00000230626, RCN2, PVRIG, PRKD3-DT, SETD2, ENSG00000260341, DRAM1, ENSG00000273179, ZNF470, CYB561, ENSG00000273736, FBXL7, SNAP25-AS1, ANKFN1, MNS1,
RNA5SP382, ST18, ABCA2, ZFR, LHFPL6, SEPTIN10, AL162412.1, ENSG00000270587, SLC41A3, ENSG00000257878, ENSG00000254212, SMARCAD1-DT, PYCR1, INTS6, R3HDM2-DT, GLRX5, AC023794.5, LRP10, ENSG00000275589, GRAMD1A, ENSG00000253552, AC012485.1, LINC01345, KLHL17, MTND6P10,
ENSG00000236876, ENSG00000267335, MIR199B, SLC26A5, ODAD4, PRR35, ENSG00000100101, ENSG00000252569, ENSG00000253884, PPFIA3, SLC39A3, PRAF2, AF106564.1, UXT, LINC01315, LINC03123, ENSG00000280326, GFRA2, ENSG00000231294, AC044839.3, NAALAD2, ENSG00000249345, GMNN, ENSG00000264070, MRPL46,
SRM, SALL2, FADS2, CHMP2A, ENSG00000280194, TXNDC5, RFKP6, ZNF395, HEXIM2, ENSG00000266304, ENSG00000226243, RPL11, TNPO1P3, RN7SKP33, CDC25B, RPS12, AL365434.1, AC004241.3, MIR3665, F7, TRIP10, VPS13A-AS1, AL589739.1, ENSG00000228432, ENSG00000236591,
RPUSD3, SNORA2C, PPP1R15A, INTS6L, ELL2, RBM15B, ISM1, ENSG00000279940, ENSG00000221031, ENSG00000216621, AFTPH, ZNF420, DENND4C, KDM5A, HSD17B2, RASSF3-AS1, ENSG00000233203, PIN1, LINC02744, ENSG00000228169, ICAM5, UBA52P9, ENSG00000276058, TRAPPC1, ENSG00000267532,
ARHGEF6, KCNJ8, ENSG00000248351, ENSG00000241993, JAKMIP2, KHDC1, NDRG2, AC009127.1, ANKRD55, HCAR1, AC090409.2, KLHDC10, ENSG00000255992, GRB10, CLYBL, IGSF5, RFX5-AS1, ADAT1, RFXANK, TMA7B, SNCB, RMP64, CLDND1, GALT, DDX21,
SNORD38B, LINC00964, ABCG1, ENSG00000269181, C11orf65, HNRNPCP6, MIR4508, CHRM1, SERPINB9, PCDH10, SREK1, FYN, TPGS2, MTSS1, MIR4733HG, AC092435.1, TXNDC15, OTUD6B, HIPK1-AS1, HRGP2, AMPD1, TOP1MT, IGHVII-30-21, HIGD2A, TOR4A,
FLYWCH1, PRXL2A, FMNL3, ZNF823, TRPV6, CEP97, ENSG00000226977, ZYX, CENPN, TNFRSF10A-DT, AC023347.1, NAP1L5P1, EBNA1BP2, FER, INKA1, ENSG00000230555, ENSG00000248676, AICDA, RNU6-406P, C16orf95-DT, ENSG00000230155, ELAVL4, ZFR2, ATF6B, LINC02361,
MROH6, MTCO1P52, UBE2I, RPL26P12, ENSG00000279599, RASEF, SCAMP4, ENSG00000280295, LBX1-AS1, CXCL3, AP1G2, ENSG00000261439, COBL, ERN2, NDUFAF2, KLF2-DT, ME1, MAP3K13, HUS1, GSDMB, TPBGL, LINC00652, ENSG00000231802, TNFRSF1A, NREPP1,
RAD51D, UBE2R2, SLC27A3, AC091078.2, ELOB, RN7SKP22, ENSG00000267336, ENSG00000262099, RRAGA, SLAMF6, GBA2, AC239800.2, LDB2, SOWAHA, AC006450.1, S100A9, ENSG00000213888, FLVCR1-DT, KCNG3, PBRM1, NXT2, CHKB-CPT1B, ZNF484, LYPD6, UBE2Q1,
MRPS18C, KASH5, RPL32P29, ENSG00000260526, SNRPB2, PKIB, GPHB5, ENSG00000254555, GIN1, VGLL3, TMEM126B, RNA5SP295, MEX3D, ATXN7L2, VCP, TMEM187, AC113194.1, ENSG00000215477, PTN, AC005324.5, ZNF557, MAP3K9-DT, AC005329.2, ZNF250, AP2S1,
MYOM3, ZNF511, PDLIM5, RN7SKP236, UBFD1, AXIN1, LYPLAL1-DT, KRT23, DENND2B, STAT5A, OR7A19P, LOC124900202, RPS20P9, CSGALNACT2, LINC02124, GADD45A, ENSG00000255679, TMTC2, DHRS4, AL353801.2, RRAGC-DT, GDF2, EXO5, AC106874.1, ATP5MGP3,
ENSG00000203709, DMKN, SLC2A1-DT, ENSG00000230955, CCDC110, CFAP221, ENSG00000188002, YEATS4, CAND2, PCBD2, MKKS, L34079.3, ENSG00000233438, PTP4A2, ENSG00000256861, DLC1, CSTB, AL132711.1, BTF3L4, TRAV1-2, SDHAF2, PRC1, EFEMP1, NAT1, RNU6-1304P,
TRAF3, TRRAP, LNC-LBCS, GRB2, TRIM25, SGPL1, GAPLINC, ENSG00000267047, TYMSP2, ARFRP1, Z97205.1, MRPL57P6, EFS, WNT4, LPP-AS2, ALG11, ELANE, SH3BP2, ENSG00000245322, LMCD1, AIFM1, RBM34, KIF13A, ST20, PRH1-PRR4,
ZNF668, SNPH, LINC01956, LRRC37A3, LEMD1-DT, RPL21P32, ENSG00000279005, CDKN2B, UNC79, TMEM95, SNRPC, RBM47, RPS6P12, LINC02569, LMNB1, ENSG00000260007, AC027307.1, MZT2B, CDHR3, PARD6G, ATF3, IFI30, MYBPHL, LOC124900193, CHMP4C,
RNF180, RASGRP4, TCAIM, KCTD5, ZNF790, BARX1, WDR70P1, ARL1, H4C13, THAP6, ENSG00000253395, ENSG00000274874, LINC00426, MIR449B, ENSG00000203363, WDR91, C5orf52, ADNP2, AC016831.5, RNU6-1191P, RPL36AP21, SF3A3, ENSG00000223353, SHLD2, ENSG00000247199,
ENSG00000262660, ZNF391, ENSG00000186152, FAM199X, GNG5, EVX1-AS, ABHD11, TMEM108, ZNF865, NEURL1B, ENSG00000268790, SPACA6, ENSG00000242908, ZFPM2, TNFRSF10B-AS1, OXCT1, CCDC198, USP41P, CRYZL2P, CCDC81, ENSG00000267648, HDAC4, FEZ2, LOC124904634, ENSG00000235494,
KRT5, AL583852.1, ANKRD33B, AP000915.2, INTS13, LOC107984948, FAM117A, POGLUT1, GRM8, RINT1, ENSG00000272195, AIMP2, TEX11, PIK3R5, TADA1, ZNF541, SPNS1, AP005202.1, IL1R2, ENSG00000255551, EXT1, SMURF1, FHIT, TSPAN12, TXNDC9P1,
SEC63, RPL23A, LINC02098, NUTM1, EFCAB14, RC3H2, SELENOK, CDCA8, CHCHD2P1, AC008897.2, LINC03013, NCF2, OSBPL7, AC010201.1, MICB, AL135910.1, HMGN1P32, ENSG00000140650, TTC33, ITGA8, MRE11, PCYOX1, NBPF26, ENSG00000249852, PDPK1,
ENSG00000259707, ADAR, ENSG00000227110, ENSG00000280217, AC068473.5, AC015853.2, ZNG1E, LOC124900449, TTC31, ZMYM2, C1orf185, ENSG00000275315, NIBAN3, TIMM21, CCER1, FOXA2, MTCH2P3, GACAT1, ENSG00000272438, OTX2, CLU, ENSG00000230603, LINC02181, FAM149A, AC002550.1,
MAU2, AC027601.3, SRGAP2, FKBP5, TFB2M, ENSG00000279758, ACAA2, SPTBN2, SLC27A2, WIF1, TTC23, TTN, BMP6, SSR4, SMC4, NELL2, ENSG00000214286, FSTL5, TMCO5A, ZBTB35, HSPA1A, PSMD1, KTI12, C8orf88, KRABD4,
POLR2J4, KCNV1, FAM184A, AC093458.1, SF3B4, AC016027.1, MEIS1, RN7SL376P, ABI3, AP000355.1, BACE2, ZNF619, SFTA3, RPLP2, ZNF493, LIPI, CCL2, AC003986.1, MRPS23, ZNF555, H2AZ1, ENSG00000260549, PLA2G4F, ENSG00000216753, ZFPM1,
DRAP1, AGMAT, CASK, DAXX, PRPF18, SOCS1, KANK2, NOTCH2, TSN, C1orf216, HSPA2, LOC100420845, RPPH1, SPOCK3, ENSG00000279422, MRS2, ENSG00000213711, ZSCAN21, TRIM14, TLK1, MIR3925, ENSG00000188831, PDGFRA, CNST, MIX23,
RNU6-1247P, AL356488.2, SLC35A2, LOC100506235, AC021188.1, FKBP15, ENSG00000228045, ADAMTS13, MAP2K4, TMED7-TICAM2, PPIF, TMEM203, MIR3180-5, ENSG00000224807, GPRACR, DCUN1D1, PCOTH, ANGPTL2, ACKR3, VSIG2, ENSG00000229023, ENSG00000250264, PPP3CC, CPLX1, CNPY1,
L3MBTL4-AS1, GCLM, PRKD3, POU3F1, ENSG00000234896, RRN3P1, ENSG00000144455, AC017104.1, WBP4, EXOC2, PLSCR2, RABGAP1, ENSG00000227773, SAMSN1, C22orf39, MTHFSD, ENSG00000230866, ENSG00000282852, GYG1, MATCAP2, DPH2, EIF1AD, ENSG00000233711, AC097065.2, AVPR1B-DT,
IL7, PAPPA, LINC02583, ENSG00000215317, ENSG00000235386, SIRPB1, AC008808.1, AC118553.1, IL10RB, MPHOSPH6, KPNA5, ENSG00000271137, ENSG00000230533, ENSG00000277994, MYCL-AS1, G3BP1, ENSG00000279937, AC007786.2, SIRAL1, RIOK1, C1orf105, ABO, DIS3L-AS1, ERMAP, RNA5SP390,
MIR17HG, MIR4288, RIOX1, AC082651.4, ZNF562, RAN, SLC9A6, AL359232.1, UBE3A, FGD5-AS1, DIMT1, HERC2P2, BOLA2P2, DTNBP1, VDAC1, LINC02453, RNF13, ENSG00000266673, GTPBP1, NDUFS3, RN7SL3, SNHG11, BMERB1, PCNP, AC021594.2,
ENSG00000256804, SMIM15, TM4SF20, PRRT3, H3C6, NME2, ENSG00000279431, RPL21P40, MIR124-1HG, THNSL2, PIK3CD-AS2, CD27-AS1, PARP12, LINC00237, TMEM202, RN7SL832P, MRPL27, ENSG00000279631, PRDM2, SCARA3, LETM2, LOC105372424, CABYRP1, ZFC3H1, WBP2,
RN7SL167P, PARP2, KRT18P55, ENSG00000274915, PXDNL, ENSG00000259318, TRBV6-1, OLIG1, ABCA11P, TP53, DCK, LOC729732, TNFRSF10C, ADAM17, NOTO, ZW10, RPS17, ENSG00000272894, ITPR1-DT, PTK6, BHLHA15, CTSF, FOS, FOXC2, FAM131A,
SUPV3L1, H2BC6, SLC37A1, TEX48, ENSG00000224403, RNF14, ENSG00000273628, ENSG00000234323, ENSG00000258886, SEPTIN2, AAK1, IGSF8, MAMDC2-AS1, ENSG00000261356, TMEM269, CEBPB-AS1, TSPAN2, SELENOP, ZNF574, NCAPH2, ENSG00000243583, NISCH, HOXC8, VIPR1, MAN2C1,
NNMT, SPAG7, ENSG00000267261, CDC27, ENSG00000253653, AC027031.2, OASL, ETS1, MIR190B, AL499627.1, LINC00941, CYP2E1, FUOM, BARD1, ZNF253, MBLAC2, ENSG00000231079, NENFP1, RN7SL756P, VAMP8, PPP4R1, UPK2, CYB5R5, GNG3, ANTXR2,
RAD21L1, ENSG00000278513, AL157392.3, ATP1A2, ATG9A, ENSG00000277311, GRSF1, AC007540.1, DNAJC1, CLCF1, CASKIN1, ENSG00000239435, ENSG00000279741, ARHGEF9, INAVA, SYT9-AS1, ENSG00000235787, DCDC2C, ZNF430, ANP32A, QNG1, MDM2, MAZ, GRIN2A, CSNK1G2,
MAGOH, LMO3, ENSG00000283623, KCNQ2, DNAH2, TCP11L2, ATP6V0D1, IRX3, ZNF582-DT, COP1, KCTD8, SIRPG-AS1, GPR4, DUSP14, SEPTIN4-AS1, RNU7-1, KIF23-AS1, AGK-DT, TYW1B, KRTAP19-3, ENSG00000279489, SLMAP, AP3M2, BCL6B, KRT18,
DCAF16, NKIRAS2, AC092117.1, ENSG00000235785, SCAT1, IGHVIII-82, ENSG00000279429, AL358472.4, ADM, LINC01134, ENSG00000273088, NDUFB7, CDRT15P3, CELP, ZNF304, UNC45A, BAIAP2-DT, STARD5, NICN1, POP5, AC091820.2, RNA5SP475, ENSG00000253410, LEMD1-AS1, NFIA-AS1,
AP002840.2, EEF1DP7, ZNF41, PRDX1, SPINT1-AS1, AC074389.3, BOLL, ANKRD44, ENSG00000197099, EPB42, MIR6508, ZMIZ2, LINC01607, AC008825.1, ENSG00000216802, SLC41A1, ENSG00000257569, FBLIM1, COL7A1, HK2-DT, ENSG00000259349, ZNF780B, DPF2, ILRUN, RP9,
EPB41L4A-DT, TUBAP14, MIDEAS, ZBED3, EEPD1, CACNA2D2, AL445645.1, EIF4B, ENSG00000259430, ENSG00000275906, NEK5, UBE2T, RNA5SP119, ENSG00000224806, RNF169, MAP3K15, ENSG00000214890, ENSG00000281501, RASA1, RNF8, ENSG00000249540, AL359636.1, ZNF644, CPLX2, PCNX4,
CHD1, USP33, ENSG00000229161, MIR511, CUL4B, LINC03135, DLG3, TMEM121B, C1QBP, PTK2, ENSG00000227180, BX072579.2, LOC100131785, HOXC10, MAP3K6, KRT15, FBXO3, TEN1, PLK1, SHISA8, MAPK6, OBI1-AS1, KRTAP5-AS1, ATP5IF1, IGHV4-55,
SLC16A11, PKP4, RAB14, FEZF1-AS1, DYDC1, SECTM1, UTP6, RGS8, BBS5, TSPYL1, NET1, LINC03007, GSX2, LOC124905258, FAM177B, GNG12, AC231533.1, ANKRD46, TSPAN10, SLC35D2, R3HDM1, C5orf24, CTDNEP1, MBD4, LINC02052,
IVL, SH3RF1, NUDT9, ENSG00000280778, ENSG00000223635, KIF3C, PLEKHS1, CHCHD10, FOXB2, TMEM186, SRSF2, ENSG00000228043, WARS2, GOLM1, CYP51A1, PRDM12, GLP1R, CLOCK, ENSG00000239559, KSR2, NME6, MRPS10, ENSG00000264404, MIR4710, FAM180B,
HSD11B1L, BMP10, AC002511.2, DDX4, LINC01460, ACP6, SPINDOC, SNHG4, LINC02724, ARHGEF33, CEACAM1, PPRC1, AL139246.5, MNDA, ENSG00000225422, CFAP206, LOC124900408, ENSG00000253954, SYT14, YPEL3, ENSG00000234043, AC022730.3, CNTLN, OVGP1, MATK,
MIR1915HG, LINC00853, WDR44, PDLIM7, TTI1, IQCK, SLC25A1, CDKN1B, CORO1C, ENSG00000279236, RUVBL1, AIMP1, ENSG00000257576, ENSG00000255182, GPR88, RNU6-821P, HERC2P9, CTDSPL2, PUM1, GPR87, EPSTI1, PSD3, SRD5A3-AS1, AC144836.1, SEC11A,
PRMT1, PELATON, AC008737.3, ASCC2, CRHR2, CMC2, MRPL1, TMEM87A, BBS9, HOXB2, SDC4, SPATA46, S100Z, AL031432.3, LOC100419859, KDM4A, RNASE4, DKK2-AS2, LRRC43, ENSG00000283529, CCDC24, LRP11, AC092119.3, XRN2, EPM2AIP1,
FBXL6, AL161785.3, OAT, LINC02212, SKP1P4, NDUFA12P1, SYCE1L, ASTN1, ZCCHC12, WFDC2, ENSG00000206144, GUSBP2, WDR35, VPS18, MKLN1, LOC101928924, EIF2AP4, NEK9, ZNF292, AC090206.1, PLA2G1B, LCN12, MIEF1, AP001172.1, DTX4,
SYT17, MTND1P14, ENSG00000254854, RBM47-AS1, ROBO2, ADAM10, ADGRG6, NCAM1, ENSG00000250634, B2M, ENTPD5, CFAP184-OT1, AL049536.1, LOC124904154, MT2A, BST2, CDK5R1, RPL8P5, LINC02722, CPLX3, SYCP1, MIR571, TGM5, NUFIP2, ENSG00000254985,
AVPR1B, KATNIP, ENSG00000256566, RPL23AP12, PRKAB2, MON1A, LINC00885, COX5B, ENGASE, MAPK11, LOC105372558, RND3, DGKI, TP53INP1, SLC39A4, TRAJ49, ALOX12B, ZSWIM4, ENSG00000233825, ADD3-AS1, SLC37A4, ENSG00000255138, ENSG00000227959, KRT18P2, TMEM184C,
POC1A, EDARADD, CREB3L2, NT5DC2, AL807752.3, CFL1, ENSG00000214141, MAPK1, DCP1A, ADAMTS1, HMGXB4, AP003555.2, PPP1R16B, IL5, ATF5, PSD2, LHB, ASIC3, SMIM10, SLC9A3P3, MIR4632, CYP2S1, ZFP28, LONRF1, RNU6ATAC30P,
HDAC2, USP11, LYPD3, SAXO1, ATP5MF, NINJ2, FAM220A, ZNF566-AS1, RGL3, ENSG00000232727, TCAP, LINC02538, ENSG00000228146, CHD3, FAM86GP, UTP20, FYTTD1, AC087190.2, RPL5P14, GNA13, EXD1, ENSG00000176700, ABCF1, HCP5, UQCC6,
GRIN2B, SERPINH1, ZNF274, AC092994.1, ENSG00000238076, ST8SIA5, AC079305.3, ENSG00000279886, ENSG00000278531, REDIC1, FNDC5, ENSG00000225407, ENSG00000262633, ITM2B, POLR1HASP, RN7SL248P, ENSG00000215452, GPKOW, NCKAP5-AS2, AL050403.2, PRKAG1, HSPA7, ENSG00000279304, RPL8, ENSG00000130703,
ABCC8, PTS, IGLV1-44, EEF2K, AC073486.1, PHETA1, PIH1D2, GCAWKR, TRAV3, RAB21, AL354919.2, DNPEP-AS1, TRAPPC14, H2AC6, KCTD19, ENSG00000225046, TMEM68, GART, CDC37L1-DT, CCDC15, KRT18P28, SH3BP5, RPE65, PURG, SNORD116-1

Factor: RNF2 (ring finger protein 2)
